GO term: neural tube patterning
Species: Danio rerio
Database: Gene Ontology annotations
Description: The regionalization process that regulates the coordinated growth that establishes the non-random spatial arrangement of the neural tube.
Identifier: GO:0021532
Parent terms: is a regionalization; part of neural tube development
Child terms with annotated genes: rostrocaudal neural tube patterning (37)
Aspect: biological process
Evidence codes: IGI genetic interaction; IMP mutant phenotype; ISS sequence or structural similarity

Genes annotated directly (6):
- ryr1a (ryanodine receptor 1a (skeletal)): involved in, IGI with ryr3, ryr2a PMID:29754802; IMP PMID:29754802
- gli1 (GLI family zinc finger 1): acts upstream of or within, IGI with ZFIN:ZDB-GENO-140717-8, ZFIN:ZDB-GENO-980202-876 PMID:24244857; IMP PMID:24244857
- ryr2a (ryanodine receptor 2a (cardiac)): involved in, IGI with ryr1a, ryr3 PMID:29754802; IMP PMID:29754802
- ryr3 (ryanodine receptor 3): involved in, IGI with ryr1a, ryr2a PMID:29754802; IMP PMID:29754802
- notum1a (notum, palmitoleoyl-protein carboxylesterase a): acts upstream of or within, IMP PMID:22669824
- arl13b (ARF like GTPase 13B): involved in, ISS

Further genes annotated to more specific terms (37):
apc, cdc42se1, cdh2, cdx4, cnpy1, cyp26a1, en2a, en2b, fgf8a, fgf8b, foxl2b, grhl3, hdac1, her11, lmx1bb, myh10, myh9b, nin, nr6a1a, nr6a1b, otx2a, otx2b, pou5f3, prmt8b, rarab,
rnf152, sfpq, shha, slc7a6os, tcf7, tcf7l1a, tcf7l1b, tcf7l2, wls, wnt1, wnt10b, wnt5b
